Organism: Rattus norvegicus
Source: Alliance of Genome Resources disease annotations
Evidence codes: IEA electronic annotation

Associated genes (1):
- Aifm1 (apoptosis inducing factor, mitochondria associated 1): implicated via orthology, IEA based on AIFM1 (Hsa)

Disease: X-linked deafness 5
A neuropathy characterized by childhood onset of auditory neuropathy and later onset of distal sensory impairment due to diffuse peripheral neuropathy that has material basis in hemizygous or homozygous mutation in the AIFM1 gene on chromosome Xq26.1.
Identifier: DOID:0111741
Synonyms: AUNX1; DFNX5; X-linked auditory neuropathy 1 with peripheral sensory neuropathy; X-linked auditory neuropathy with peripheral sensory neuropathy type 1; X-linked deafness 5 with peripheral neuropathy; X-linked HSAN with deafness
Parent terms: is a X-linked nonsyndromic deafness; is a X-linked recessive disease; is a vestibulocochlear nerve disease; is a Auditory Neuropathy
